Organism: Homo sapiens
Source: miEAA, NPInter mature

microRNAs (9):
hsa-miR-25-3p, hsa-miR-346, hsa-miR-363-5p, hsa-miR-365a-3p, hsa-miR-365b-3p, hsa-miR-367-3p, hsa-miR-377-3p, hsa-miR-92a-1-5p, hsa-miR-92b-3p

microRNA set: SBDSP1
